# ZNF354B (zinc finger protein 354B)

Organism: Homo sapiens
Source: ChEA3 tissue library, fibroblast
Content: genes co-expressed with the factor in samples of this tissue

Co-expressed genes (300):
ZNF638, MAPK9, H2AC11, H2AC19, H2BC11, PLEKHJ1, WDR74, H3C10, H3C12, H3C3, WDR31, H4C2, GON4L, PSG2, H2BC18, DACT3, BLTP3A, ADCY9, H2BC17, KCNMB4, H2BC10, H2AC4, H3C7, H2AC13, CD6,
S1PR3, H2AC8, H2BC9, RP11-73B8.2, ARGFX, H2BC4, H3C13, H2AC12, H3C2, H4C11, SKP2, H2AC16, H2AC15, H3C15, H3C14, RP1-34B20.21, CDC5L, H2BC27P, H3C8, H2BC5, H4C5, MRGBP, H4C15, H2AC21, ZNF492,
H2BC8, H1-5, H2BC12L, ARGFXP1, TAF1D, H4C13, H1-2, H4C8, H1-4, H2BC3, H4C16, H3C1, H2BC12, COA5, NDUFV3, MICA, H4C14, H2AC6, H2BC7, PTCH2, AC002310.11, ST8SIA1, UBE2SP1, EIF4A1, UBE2SP2,
EIF4A2, TTI2, RP11-1415C14.4, H2BC15, ZNF699, H4C1, ANKRD30B, PLCG2, CLPTM1L, H4C9, STAG2, CTD-2012B7.1, C1QL4, CCL16, TMEM107, YEATS2, H2AC20, VN1R88P, ZNF479, ARFGEF2, BRIX1, UBTFL3, DDX19A, MARCKSL1P2, OSBPL10,
ZFP30, FKRP, KIN, H2BC13, RAB37, H2AC7, ODAD1, ATG16L2, PLCD4, EFCAB12, SIAE, ZNF3, ZFR2, ZNF781, SAMD13, SACK1A, GTF2IRD2, SHF, HS3ST2, RP11-589F5.4, H2BC21, ADRB1, TSPAN10, ATP5PD, NDUFS7,
HNF1B, BRAT1, NPHP1, DDB1, OR2L13, DPP9, MIMS1, MIR9-1HG, LGR6, PPIAL4G, AC098614.2, LMNB2, ACSF2, GNPTAB, XYLT2, U91328.2, AC004386.4, OPRK1, SLC9A3P2, NCKAP1L, DNAL1, ZNF75A, MSX1, BACH1, RTCA,
HES7, HINT3, FRG2EP, GLRX5, ADAMTS18, ZNF623, SUMO2P1, H2AC14, TMEM120B, GPR137C, RP3-486D24.1, BNIP3P30, FAM110D, NOVA1, GCM1, LILRA5, RPL7L1, ADPRHL1, FCGR2A, CHAF1B, ISCA1, OR51E2, ALYREF, AJAP1, KLHL2,
ZNF688, ZNF733P, AC004004.2, GID8, TBR1, MCM2, DHRS2, FOXB1, SULT1C2, MTMR12, TEDDM1, KIF3B, H2AC25, CELF5, SCAND3, SLC16A10, MSH6, NUGGC, H2AC17, LNX2, OR7E19P, WDR76, ZNF66, RETREG1, SLC24A4,
DPPA4, LSM14B, DEK, SLC25A48, RPL13P12, PANK2, H2BC26, MATCAP2, ATP8A2, RPL13AP23, AC008686.1, GTF3C5, LIFR, SENP2, H4C4, RPL37A, DNAJC5, PPIE, ETV3, ZSCAN5A, TCFL5, CENPB, BNIP3P35, DDX25, RP11-350G24.2,
RPS3AP46, NEK4, GSTO2, E2F3P2, RP11-628J14.1, ALG14, ZNF277, LMO3, CTBP1, NDUFB1, DIDO1, PRMT7, CD3G, ZNF844, TUBD1, CTD-2062F14.2, ZNF679, RIPPLY3, TEX19, H1-3, ICE1, OR7H1P, PGAM5, SCLY, CDKL1,
PDSS1P2, CELF4, CCT5, EPHA3, FASTKD4, ZNF736P6Y, ICA1L, ABC7-42418200C9.1, PGPEP1, VPS50, SERAC1, MIGA1, CSKMT, NUP155, H3C11, ZGLP1, RND1, AURKA, CEP192, ZNF723, FIGNL1, DBP, NDRG3, UBA2, RP11-740C1.2,
CCT6A, GPR4, TRIO, ADARB1, AMT, CRB1, IL1RAPL1, AFMID, HASPIN, RP11-10F11.3, POU2F3, CCNDBP1, HAUS2, SFI1, FOXN2, SLC28A2, MAPKBP1, GPR35, H4C6, PLLP, PM20D2, RAB12, KB-1980E6.2, CTD-2369P2.10, BLCAP
